mad1l1
Homo sapiens, Harmonizome dataset GeneRIF Biological Term Annotations

MAD1 mitotic arrest deficient-like 1 (yeast). MAD1L1 is a component of the mitotic spindle-assembly checkpoint that prevents the onset of anaphase until all chromosome are properly aligned at the metaphase plate. MAD1L1 functions as a homodimer and interacts with MAD2L1. MAD1L1 may play a role in cell cycle control and tumor suppression. Alternative splicing results in multiple transcript variants. [provided by RefSeq, Jan 2015] (NCBI Entrez Gene Database, 8379)

Set type: biological term
Association: gene-biological term associations from literature-supported statements describing functions of genes
Measurement: association by literature curation

Genes (2):
- MAD1L1 (mitotic arrest deficient 1 like 1)
- MAD2L1 (mitotic arrest deficient 2 like 1)
